Relations of Homo sapiens GRB2 in curated interaction databases, through Pathway Commons (part 1 of 2)

GRB2 interacts with A2M (IntAct/BioGRID) [PMID 18230642, 18624398]; AAR2 (BioGRID) [PMID 28515276]; ABI1 (IntAct) [PMID 20598684]; ABI3 (IntAct/BioGRID) [PMID 25416956]; ABI3BP (IntAct/BioGRID) [PMID 20936779]; ABL1 (IntAct/BioGRID/HPRD) [PMID 7926767, 8194526, 9407116, 9516488, 14725908, 16955467 and 5 more]; ABL2 (IntAct/BioGRID) [PMID 8194526, 17474147, 36736316]; ABLIM1 (IntAct) [PMID 12577067]; ABLIM3 (IntAct) [PMID 12577067]; ABRAXAS2 (IntAct/BioGRID) [PMID 19380743]; ACAP1 (IntAct/BioGRID) [PMID 17474147, 25814554]; ACKR3 (IntAct) [PMID 17474147]; ACTA1 (BioGRID) [PMID 35831314]; ACTB (BioGRID) [PMID 19380743, 24189400]; ACTC1 (IntAct) [PMID 12577067]; ACTG1 (IntAct/BioGRID/HPRD) [PMID 10781580, 12577067, 24189400]; ACTG2 (IntAct) [PMID 12577067]; ACTL6A (BioGRID) [PMID 19380743]; ACTN1 (IntAct) [PMID 12577067]; ACTN4 (IntAct) [PMID 12577067]; ACTR2 (IntAct/HPRD) [PMID 10781580, 12577067]; ACTR3 (IntAct/HPRD) [PMID 10781580, 12577067]; ADA (BIND/HPRD) [PMID 9299436]; ADAM10 (IntAct/BioGRID) [PMID 11741929, 25036101]; ADAM12 (IntAct/HPRD) [PMID 11127814, 25825872].
GRB2 interacts with ADAM15 (IntAct/BioGRID/HPRD) [PMID 11741929, 16374509, 18296648, 25825872]; ADAMTSL4 (IntAct) [PMID 32814053]; ADRB1 (BIND/HPRD) [PMID 9843378]; ADRB2 (IntAct/BioGRID/HPRD) [PMID 9830057]; AEBP1 (BioGRID) [PMID 18624398]; AFDN (BioGRID) [PMID 21706016]; AFF2 (IntAct) [PMID 17474147]; AGER (IntAct/BioGRID) [PMID 17474147, 21706016]; AGR2 (IntAct/BioGRID) [PMID 32296183]; AGT (IntAct/BioGRID) [PMID 18230642, 18624398]; AHNAK (BioGRID) [PMID 19380743]; AHSG (IntAct/BioGRID) [PMID 18230642, 18624398]; AIRE (IntAct) [PMID 17474147]; AJUBA (HPRD) [PMID 10330178]; AKAP12 (IntAct/BioGRID) [PMID 31980649]; AKAP6 (IntAct) [PMID 17474147]; ALAS2 (IntAct/BioGRID) [PMID 18230642, 18624398]; ALK (IntAct/BioGRID) [PMID 9819383, 14968112, 16105984, 35384245]; ALOX5 (BioGRID/HPRD) [PMID 7929073, 8585605]; AMBP (IntAct/BioGRID) [PMID 18230642, 18624398]; ANK2 (IntAct) [PMID 17474147]; ANKRD13A (BioGRID) [PMID 31985874]; ANKRD23 (IntAct/BioGRID) [PMID 32296183]; ANXA2 (IntAct/BioGRID/HPRD) [PMID 7510700, 9565634, 12577067, 19380743, 31980649]; ANXA2P2 (IntAct) [PMID 31980649].
GRB2 interacts with ANXA6 (IntAct) [PMID 12577067]; AP2A1 (IntAct/BioGRID) [PMID 12577067]; AP2A2 (BioGRID) [PMID 8552632]; AP2B1 (IntAct/BioGRID) [PMID 12577067]; AP2M1 (IntAct/BioGRID) [PMID 12577067]; AP2S1 (IntAct/BioGRID) [PMID 12577067]; AP4S1 (IntAct/BioGRID) [PMID 18230642, 18624398]; APCS (IntAct/BioGRID) [PMID 18230642, 18624398]; APOH (IntAct/BioGRID) [PMID 18230642, 18624398]; APOL5 (IntAct) [PMID 17474147]; APP (IntAct/HPRD) [PMID 12485888]; AR (IntAct/BioGRID) [PMID 24728074]; ARAP1 (IntAct/BioGRID) [PMID 19380743, 21706016, 28514442, 31980649, 33961781]; ARHGAP12 (IntAct/BioGRID) [PMID 21706016, 32203420]; ARHGAP17 (BioGRID/HPRD) [PMID 11431473]; ARHGAP20 (IntAct) [PMID 21706016]; ARHGAP32 (IntAct/BioGRID) [PMID 20936779]; ARHGAP35 (BioGRID) [PMID 12441060, 22505611]; ARHGAP9 (IntAct/BioGRID) [PMID 25416956, 32203420]; ARHGDIB (IntAct) [PMID 32814053]; ARHGEF11 (IntAct) [PMID 17474147]; ARHGEF35 (IntAct/BioGRID) [PMID 31980649, 33961781]; ARHGEF5 (IntAct/BioGRID) [PMID 21988832, 24189400, 31980649, 32203420, 33961781]; ARHGEF7 (IntAct/BioGRID) [PMID 21706016]; ARID5A (IntAct/BioGRID) [PMID 32296183].
GRB2 interacts with ARL6IP4 (IntAct/BioGRID) [PMID 25814554]; ARPC1A (IntAct) [PMID 12577067]; ARPC2 (IntAct) [PMID 12577067]; ARPC3 (IntAct) [PMID 12577067]; ARPC4 (IntAct) [PMID 12577067]; ARPC5 (IntAct) [PMID 12577067]; ASAP1 (IntAct/BioGRID) [PMID 17474147, 19380743, 20936779, 21706016, 21988832, 28514442 and 2 more]; ASAP2 (IntAct/BioGRID) [PMID 17474147, 20936779, 21706016, 28514442, 33961781]; ASB16 (IntAct) [PMID 17474147]; ASCL4 (IntAct) [PMID 32814053]; ASXL1 (IntAct) [PMID 17474147]; ATAD3A (IntAct) [PMID 12577067]; ATF1 (BioGRID) [PMID 19380743]; ATG16L1 (BioGRID) [PMID 30196744]; ATP5F1A (IntAct/BioGRID) [PMID 12577067, 35831314]; ATP5PO (BioGRID) [PMID 31980649]; AUNIP (IntAct/BioGRID) [PMID 25814554]; AXL (BIND/IntAct/BioGRID/HPRD) [PMID 9178760, 12470648, 18346204, 35384245]; B2M (IntAct/BioGRID) [PMID 18230642, 18624398]; BABAM1 (BioGRID) [PMID 19380743]; BABAM2 (IntAct/BioGRID) [PMID 19380743]; BAD (IntAct) [PMID 17474147]; BAG3 (BioGRID) [PMID 23824909]; BASP1 (BioGRID) [PMID 35831314]; BAZ2A (IntAct) [PMID 17474147].
GRB2 interacts with BCAR1 (BioGRID/HPRD) [PMID 8700507, 10085298, 10822386, 11071869, 16105984, 35831314]; BCL2A1 (HPRD) [PMID 9670936]; BCLAF1 (IntAct) [PMID 12577067]; BCR (BIND/IntAct/BioGRID/HPRD) [PMID 7529874, 8112292, 8955135, 8995379, 9174058, 9178913 and 11 more]; BECN1 (IntAct) [PMID 32814053]; BICRA (IntAct) [PMID 17474147]; BIN1 (IntAct) [PMID 17474147]; BLNK (IntAct/BioGRID/HPRD) [PMID 9697839, 9705962, 10556826, 10820378, 11071869, 11449366 and 3 more]; BPGM (IntAct/BioGRID) [PMID 18230642, 18624398]; BRCA2 (IntAct) [PMID 17474147]; BRCC3 (BioGRID) [PMID 19380743]; BRD2 (BioGRID) [PMID 31753913]; BRD4 (IntAct) [PMID 17474147]; BRPF3 (IntAct) [PMID 17474147]; BTG1 (IntAct/BioGRID) [PMID 32296183]; BTK (IntAct/BioGRID) [PMID 19380743, 20936779]; C1orf94 (IntAct/BioGRID) [PMID 25416956]; C21orf58 (IntAct/BioGRID) [PMID 18230642, 18624398]; C21orf91 (IntAct/BioGRID) [PMID 18230642, 18624398]; C6 (IntAct) [PMID 17474147]; CAD (IntAct/BioGRID) [PMID 19380743, 31980649]; CALCOCO2 (BioGRID) [PMID 35831314]; CALD1 (HPRD) [PMID 10559276]; CALM1 (BioGRID) [PMID 19380743]; CALM2 (BioGRID) [PMID 19380743].
GRB2 interacts with CALM3 (BioGRID) [PMID 19380743]; CAMK2D (IntAct) [PMID 12577067]; CAPNS1 (IntAct/BioGRID) [PMID 31980649]; CAPZA1 (IntAct/BioGRID) [PMID 31980649]; CAPZB (IntAct) [PMID 12577067]; CASC3 (BioGRID) [PMID 21988832]; CASP2 (IntAct/BioGRID) [PMID 21900206]; CAST (IntAct) [PMID 17474147]; CBL (BIND/IntAct/DIP/BioGRID/HPRD) [PMID 7537740, 7544353, 7592693, 7642581, 7791764, 8083187 and 68 more]; CBLB (IntAct/BioGRID/HPRD) [PMID 9614102, 10022120, 10086340, 12577067, 20936779, 21706016 and 10 more]; CBLC (HPRD) [PMID 10086340]; CBR1 (IntAct/BioGRID) [PMID 12577067]; CCDC28B (IntAct/BioGRID) [PMID 32296183]; CCDC6 (BioGRID) [PMID 7665556, 8183561, 10995764, 15677445, 32062451]; CCKBR (IntAct) [PMID 17474147]; CCL5 (HPRD) [PMID 9009162]; CCM2L (IntAct) [PMID 12577067]; CCR10 (IntAct) [PMID 17474147]; CCT2 (BioGRID) [PMID 19380743]; CCT3 (BioGRID) [PMID 19380743]; CCT4 (BioGRID) [PMID 19380743]; CCT5 (BioGRID) [PMID 19380743]; CCT7 (BioGRID) [PMID 19380743]; CCT8 (BioGRID) [PMID 19380743]; CD164 (IntAct/BioGRID) [PMID 18230642, 18624398].
GRB2 interacts with CD19 (BioGRID/HPRD) [PMID 10706702, 15187135]; CD22 (BioGRID/HPRD) [PMID 10748054, 11551923]; CD244 (IntAct) [PMID 24642916]; CD247 (HPRD) [PMID 7629168]; CD28 (BIND/IntAct/BioGRID/HPRD) [PMID 7584133, 7737275, 8576157, 9694876, 24475931, 27927989]; CD2AP (IntAct/BioGRID/HPRD) [PMID 10339567, 17072306, 19380743, 21706016, 21988832]; CD3D (BioGRID) [PMID 8647168]; CD3G (BioGRID) [PMID 8647168]; CD59 (IntAct/BioGRID) [PMID 12577067]; CD72 (HPRD) [PMID 9740800, 10820378]; CD81 (BioGRID) [PMID 30024968]; CDC27 (IntAct) [PMID 17474147]; CDC42 (IntAct/BioGRID) [PMID 21900206, 31478661]; CDKL5 (IntAct) [PMID 17474147]; CDKN1B (IntAct/DIP/BioGRID/HPRD) [PMID 11278754, 19523899]; CEBPG (BioGRID) [PMID 35831314]; CELF2 (IntAct) [PMID 17474147]; CELSR3 (IntAct) [PMID 17474147]; CEP170 (IntAct/BioGRID) [PMID 26638075]; CFH (IntAct/BioGRID) [PMID 18230642, 18624398]; CFL1 (IntAct) [PMID 12577067]; CFL2 (IntAct) [PMID 12577067]; CFTR (IntAct) [PMID 36012204]; CHRD (IntAct) [PMID 17474147]; CHRM4 (BIND/HPRD) [PMID 9843378].
GRB2 interacts with CHRND (HPRD) [PMID 9668219]; CKAP5 (IntAct) [PMID 17474147]; CKS2 (IntAct/BioGRID) [PMID 21988832]; CLASP2 (BioGRID) [PMID 21706016]; CLNK (IntAct/BioGRID) [PMID 25814554]; CLPX (IntAct/BioGRID) [PMID 19380743]; CLTC (IntAct/BioGRID) [PMID 19380743, 31980649]; CLU (IntAct/BioGRID) [PMID 18230642, 18624398]; CNOT1 (IntAct/BioGRID) [PMID 19380743]; CNTFR (IntAct) [PMID 17474147]; CNTNAP1 (IntAct) [PMID 17474147]; COPB1 (IntAct/BioGRID) [PMID 21988832]; COPS2 (BioGRID) [PMID 35831314]; COPS3 (BioGRID) [PMID 35831314]; COPS4 (BioGRID) [PMID 35831314]; COPS5 (BioGRID) [PMID 35831314]; COPS6 (BioGRID) [PMID 35831314]; COPS7A (BioGRID) [PMID 35831314]; COPS7B (BioGRID) [PMID 35831314]; COPS8 (BioGRID) [PMID 35831314]; CORO1B (IntAct) [PMID 12577067]; CORO1C (IntAct) [PMID 12577067]; COX6A1 (IntAct/BioGRID) [PMID 18230642, 18624398]; CPSF7 (IntAct/BioGRID) [PMID 32296183]; CRBN (IntAct/BioGRID) [PMID 25814554].
GRB2 interacts with CRK (IntAct/BioGRID/HPRD) [PMID 8662907, 8810325, 10962563, 10970810, 11071869, 19380743]; CRKL (BioGRID/HPRD) [PMID 9461587, 10477741]; CRYBB3 (IntAct) [PMID 17474147]; CSE1L (IntAct/BioGRID) [PMID 31980649]; CSF1R (BioGRID/HPRD) [PMID 7597091, 9380408, 10025673]; CSF3R (BioGRID/HPRD) [PMID 9824671, 14557262, 17001306]; CSK (IntAct/BioGRID) [PMID 21706016, 31980649]; CSN2 (IntAct/BioGRID) [PMID 20936779]; CSRP1 (IntAct/BioGRID) [PMID 21706016]; CTTN (IntAct/BioGRID/HPRD) [PMID 11439336, 12577067, 19380743, 21706016]; CUL3 (IntAct/BioGRID) [PMID 21145461]; CUTA (IntAct/BioGRID) [PMID 18230642, 18624398]; CYFIP2 (BioGRID) [PMID 21706016]; CYLD (IntAct/BioGRID) [PMID 28514442, 33961781]; CYP4F2 (IntAct) [PMID 17474147]; CYTH2 (IntAct) [PMID 17474147]; DAB2 (IntAct/BioGRID/HPRD) [PMID 9569023, 10542228, 17474147, 20936779, 22323290]; DAG1 (IntAct/BioGRID/HPRD) [PMID 7744812, 10903901, 17474147]; DAPK3 (IntAct) [PMID 12577067]; DARS1 (IntAct/BioGRID) [PMID 17474147, 19380743]; DBN1 (IntAct/BioGRID) [PMID 12577067, 25814554]; DCAF1 (BioGRID) [PMID 35831314]; DCAF6 (BioGRID) [PMID 36688959]; DCTN1 (BioGRID/HPRD) [PMID 8955163]; DCTN2 (IntAct/BioGRID) [PMID 20936779].
GRB2 interacts with DCUN1D1 (IntAct/BioGRID) [PMID 21145461]; DDIT4L (IntAct/BioGRID) [PMID 32296183]; DDR1 (IntAct) [PMID 22057045]; DDR2 (IntAct/BioGRID) [PMID 35384245]; DDX17 (IntAct/BioGRID) [PMID 25416956]; DDX39B (IntAct) [PMID 12577067]; DDX5 (IntAct) [PMID 12577067]; DDX6 (IntAct) [PMID 12577067]; DENND2B (IntAct) [PMID 9632734]; DHX9 (IntAct) [PMID 12577067]; DIAPH1 (IntAct/BioGRID) [PMID 21706016]; DLD (IntAct) [PMID 12577067]; DLG4 (IntAct) [PMID 17474147]; DLGAP1 (IntAct/BioGRID) [PMID 17474147, 20936779]; DLGAP2 (IntAct) [PMID 17474147]; DLGAP3 (IntAct) [PMID 17474147]; DLGAP4 (IntAct) [PMID 17474147]; DLST (IntAct) [PMID 12577067]; DLX4 (IntAct) [PMID 17474147]; DNAJA2 (IntAct) [PMID 12577067]; DNAJA3 (IntAct/BioGRID) [PMID 18230642, 18624398]; DNAJB11 (IntAct/BioGRID) [PMID 18230642, 18624398]; DNAJB2 (BioGRID) [PMID 33957083]; DNAJB4 (BioGRID) [PMID 33957083]; DNAJC22 (BioGRID) [PMID 33957083].
GRB2 interacts with DNAJC4 (BioGRID) [PMID 33957083]; DNM1 (IntAct/BioGRID/HPRD) [PMID 7597091, 8119878, 9009162, 9259551, 9478994, 10206341 and 8 more]; DNM2 (BIND/IntAct/BioGRID/HPRD) [PMID 11746524, 15696170, 15834155, 16696976, 19380743, 21706016 and 5 more]; DNM3 (IntAct/BioGRID) [PMID 19380743, 21706016, 28514442, 31980649, 33961781]; DOCK1 (IntAct/BioGRID) [PMID 8657152, 12615911, 17474147, 20936779, 21706016, 28514442 and 2 more]; DOCK3 (IntAct) [PMID 17474147]; DOCK4 (IntAct/BioGRID) [PMID 21706016, 21988832, 28514442, 31980649, 33961781]; DOCK5 (IntAct/BioGRID) [PMID 21706016, 28514442, 31980649, 33961781]; DOCK7 (BioGRID) [PMID 35831314]; DOK1 (BioGRID) [PMID 15151996]; DOK3 (IntAct/BioGRID) [PMID 16436051, 19380743]; DPPA4 (IntAct/BioGRID) [PMID 25416956]; DRD3 (BIND/BioGRID/HPRD) [PMID 9843378, 11384839]; DRD4 (BIND/BioGRID/HPRD) [PMID 9843378]; DRG1 (BioGRID) [PMID 19380743]; DROSHA (IntAct) [PMID 17474147]; DST (IntAct) [PMID 12577067]; DTX1 (BioGRID/HPRD) [PMID 9590294]; DTX3 (IntAct/BioGRID) [PMID 32296183]; DUSP13A (BioGRID) [PMID 27432908]; DUSP13B (BioGRID) [PMID 27432908]; DUSP15 (IntAct) [PMID 17474147]; DUSP8 (BioGRID) [PMID 27432908]; DUT (IntAct) [PMID 12577067]; DVL2 (IntAct/BioGRID) [PMID 27107012].
GRB2 interacts with DYNC1H1 (IntAct/BioGRID) [PMID 19380743]; DYNLL1 (IntAct/BioGRID) [PMID 12577067, 35831314]; E2F2 (BioGRID) [PMID 25814554]; ECHS1 (IntAct/BioGRID) [PMID 18230642, 18624398]; ECT2 (IntAct) [PMID 17474147]; EEF1A1 (IntAct) [PMID 12577067]; EEF1D (BioGRID) [PMID 19380743]; EEF1G (IntAct/BioGRID) [PMID 12577067, 19380743]; EEF2 (IntAct/BioGRID) [PMID 12577067, 31980649]; EFHC2 (IntAct/BioGRID) [PMID 32296183]; EFS (IntAct) [PMID 17474147]; EFTUD2 (BioGRID) [PMID 28515276]; EGF (HPRD) [PMID 10973965]; EGFR (BIND/IntAct/DIP/BioGRID/HPRD) [PMID 1322798, 7506413, 7510700, 7518560, 7527043, 7592693 and 70 more]; EGLN3 (BioGRID) [PMID 26972000]; EHMT2 (IntAct) [PMID 17474147]; EIF2B4 (IntAct) [PMID 32814053]; EIF3D (IntAct) [PMID 17474147]; EIF4A1 (IntAct) [PMID 12577067]; EIF4A3 (IntAct) [PMID 12577067]; ELAVL1 (BioGRID) [PMID 19322201]; ELK1 (HPRD) [PMID 8798570]; ELK3 (IntAct) [PMID 17474147]; ELMO2 (IntAct/BioGRID) [PMID 21706016, 28514442, 31980649, 33961781]; ELMO3 (IntAct/BioGRID) [PMID 31980649].
GRB2 interacts with ENO1 (IntAct/BioGRID) [PMID 18230642, 18624398]; EP300 (IntAct/BioGRID) [PMID 20936779]; EPB41L2 (BioGRID) [PMID 35831314]; EPHA1 (IntAct/BioGRID) [PMID 35384245]; EPHA2 (IntAct/BioGRID/HPRD) [PMID 12400011, 35384245]; EPHA3 (IntAct/BioGRID) [PMID 35384245]; EPHA4 (IntAct/BioGRID) [PMID 35384245]; EPHA5 (IntAct/BioGRID) [PMID 35384245]; EPHA7 (IntAct/BioGRID) [PMID 35384245]; EPHA8 (IntAct/BioGRID) [PMID 35384245]; EPHB1 (BIND/IntAct/BioGRID/HPRD) [PMID 8798570]; EPHB2 (IntAct/BioGRID/HPRD) [PMID 16298995, 35384245]; EPHB6 (HPRD) [PMID 11466354]; EPOR (BioGRID/HPRD) [PMID 7534299, 8647802, 9129019]; EPPK1 (IntAct/BioGRID) [PMID 12577067]; EPS15 (IntAct/BioGRID) [PMID 7797522, 17474147, 19109251]; EPS15L1 (IntAct/BioGRID) [PMID 21706016]; EPS8 (IntAct/BioGRID) [PMID 25416956]; ERBB2 (BIND/IntAct/BioGRID/HPRD) [PMID 8665853, 9710588, 9756944, 10938266, 11606575, 16273093 and 9 more]; ERBB3 (BIND/IntAct/BioGRID/HPRD) [PMID 9756944, 11173924, 16729043, 24189400, 24658140]; ERBB4 (BIND/IntAct/BioGRID/HPRD) [PMID 16729043, 22973453, 24658140, 25140053]; ERRFI1 (IntAct/BioGRID) [PMID 20351267, 20936779, 21706016, 21988832, 24189400, 28514442 and 3 more]; ESD (IntAct/BioGRID) [PMID 18230642, 18624398]; ESR1 (HPRD) [PMID 15173068]; ESRRB (BioGRID) [PMID 24189400].
GRB2 interacts with ETV6 (BioGRID/HPRD) [PMID 15143164]; EXTL1 (IntAct) [PMID 17474147]; EXTL3 (IntAct) [PMID 17474147]; EYA4 (BioGRID) [PMID 28675297]; EZR (IntAct) [PMID 21706016]; F2RL2 (IntAct) [PMID 17474147]; FABP1 (IntAct/BioGRID) [PMID 18230642, 18624398]; FABP5 (BioGRID) [PMID 26344197]; FAM110A (IntAct) [PMID 17474147]; FANCA (IntAct) [PMID 17474147]; FASLG (BIND/BioGRID/HPRD) [PMID 11741599, 12023017]; FAU (IntAct/BioGRID) [PMID 21706016]; FBF1 (IntAct/BioGRID) [PMID 26638075]; FCER1G (HPRD) [PMID 10469124]; FCGR2A (BioGRID) [PMID 11453982]; FCGR2B (IntAct/BioGRID) [PMID 11453982, 17474147]; FCGR2C (IntAct) [PMID 17474147]; FDPS (IntAct/BioGRID) [PMID 31980649]; FGD6 (IntAct/BioGRID) [PMID 21706016]; FGFR1 (IntAct/BioGRID/HPRD) [PMID 9480847, 35384245]; FGFR2 (IntAct/DIP/BioGRID) [PMID 22726438, 24440983, 35384245]; FGFR3 (IntAct/BioGRID/HPRD) [PMID 9045692, 26344197, 35384245]; FGFR4 (IntAct/BioGRID) [PMID 35384245]; FH (IntAct/BioGRID) [PMID 18230642, 18624398]; FHOD1 (IntAct/BioGRID) [PMID 18230642, 18624398].
GRB2 interacts with FKBP2 (BioGRID) [PMID 26344197]; FKBP4 (IntAct/BioGRID) [PMID 31980649]; FLII (IntAct) [PMID 12577067]; FLNA (IntAct/BioGRID) [PMID 12577067, 17474147, 21706016]; FLNB (IntAct) [PMID 12577067, 17474147]; FLNC (IntAct) [PMID 17474147]; FLT1 (HPRD) [PMID 9722576]; FLT3 (BioGRID/HPRD) [PMID 10080542]; FLT4 (IntAct/BioGRID/HPRD) [PMID 7970715, 35384245]; FN1 (IntAct/BioGRID) [PMID 18230642, 18624398, 19738201]; FOXA1 (BioGRID) [PMID 30572598]; FOXH1 (IntAct) [PMID 17474147]; FOXJ1 (IntAct) [PMID 17474147]; FRS2 (BIND/IntAct/BioGRID/HPRD) [PMID 8780727, 9182757, 9632781, 10092678, 11997436, 12974390 and 6 more]; FRS3 (HPRD) [PMID 11432792]; FSCN1 (IntAct) [PMID 12577067]; FTH1 (BioGRID) [PMID 21988832]; FTL (IntAct/BioGRID) [PMID 18230642, 18624398]; FUBP3 (IntAct) [PMID 17474147]; FUS (IntAct/BioGRID) [PMID 19380743]; FYB1 (IntAct) [PMID 19380743]; FYN (HPRD) [PMID 9344857]; FZR1 (BioGRID) [PMID 33306668]; G6PD (IntAct/BioGRID) [PMID 31980649]; GAB1 (BIND/IntAct/BioGRID/HPRD) [PMID 8596638, 9242692, 9804835, 9890893, 10871282, 10913131 and 12 more].
GRB2 interacts with GAB2 (IntAct/DIP/BioGRID/HPRD) [PMID 9660791, 9885561, 9973481, 10391903, 10849428, 10913131 and 18 more]; GAB3 (BioGRID/HPRD) [PMID 11739737]; GABBR1 (IntAct) [PMID 17474147]; GAD1 (IntAct) [PMID 17474147]; GAGE1 (IntAct) [PMID 7798267]; GAPDH (BioGRID) [PMID 19380743]; GAREM1 (IntAct/BioGRID) [PMID 19509291, 20936779, 21706016, 21988832, 25416956, 28514442 and 3 more]; GAREM2 (IntAct/BioGRID) [PMID 21706016, 24003223, 28514442, 33961781]; GC (IntAct/BioGRID) [PMID 18230642, 18624398]; GCDH (IntAct) [PMID 17474147]; GFAP (IntAct/BioGRID) [PMID 24189400]; GGN (IntAct/BioGRID) [PMID 32296183]; GHR (IntAct/BioGRID/HPRD) [PMID 9632636, 17474147]; GIT1 (IntAct/BioGRID) [PMID 21706016, 21900206, 31980649]; GJA9 (BioGRID) [PMID 21706016]; GLS2 (BioGRID) [PMID 33961781]; GMFB (IntAct) [PMID 12577067]; GNS (IntAct) [PMID 17474147]; GOT1 (IntAct/BioGRID) [PMID 31980649]; GPANK1 (IntAct/BioGRID) [PMID 18230642, 18624398]; GPR45 (IntAct) [PMID 17474147]; GPS1 (BioGRID) [PMID 35831314]; GRAP2 (BioGRID) [PMID 10913131]; GRB10 (IntAct) [PMID 17474147, 32814053]; GRB7 (HPRD) [PMID 10377264].
GRB2 interacts with GRIP2 (IntAct) [PMID 17474147]; GRP (IntAct) [PMID 7504175, 8491186, 10660596]; GRWD1 (IntAct) [PMID 12577067]; GSN (IntAct) [PMID 12577067]; GSTK1 (IntAct/BioGRID) [PMID 18230642, 18624398]; GSTM1 (IntAct) [PMID 12577067]; GSTM3 (IntAct) [PMID 12577067]; GSTP1 (IntAct) [PMID 12577067]; GSTZ1 (IntAct) [PMID 17474147]; H1-0 (IntAct/BioGRID) [PMID 18230642, 18624398]; H2AC18 (IntAct) [PMID 12577067]; H2AC19 (IntAct) [PMID 12577067]; H2AX (BioGRID) [PMID 34348893]; H2BC10 (IntAct) [PMID 31980649]; H2BC12 (IntAct/BioGRID) [PMID 31980649]; H2BC12L (IntAct/BioGRID) [PMID 31980649]; H2BC13 (IntAct/BioGRID) [PMID 31980649]; H2BC14 (IntAct/BioGRID) [PMID 31980649]; H2BC15 (IntAct/BioGRID) [PMID 31980649]; H2BC18 (IntAct/BioGRID) [PMID 31980649]; H2BC4 (IntAct) [PMID 31980649]; H2BC5 (IntAct/BioGRID) [PMID 31980649]; H2BC6 (IntAct) [PMID 31980649]; H2BC7 (IntAct) [PMID 31980649]; H2BC8 (IntAct) [PMID 31980649].
GRB2 interacts with H2BC9 (IntAct/BioGRID) [PMID 12577067, 31980649]; H3C1 (IntAct/BioGRID) [PMID 12577067]; H3C10 (IntAct/BioGRID) [PMID 12577067]; H3C11 (IntAct/BioGRID) [PMID 12577067]; H3C12 (IntAct/BioGRID) [PMID 12577067]; H3C2 (IntAct/BioGRID) [PMID 12577067]; H3C3 (IntAct/BioGRID) [PMID 12577067]; H3C4 (IntAct/BioGRID) [PMID 12577067]; H3C6 (IntAct/BioGRID) [PMID 12577067]; H3C7 (IntAct/BioGRID) [PMID 12577067]; H3C8 (IntAct/BioGRID) [PMID 12577067]; H4C1 (IntAct/BioGRID) [PMID 12577067, 19380743, 31980649]; H4C11 (IntAct/BioGRID) [PMID 12577067, 19380743, 31980649]; H4C12 (IntAct/BioGRID) [PMID 12577067, 19380743, 31980649]; H4C13 (IntAct/BioGRID) [PMID 12577067, 19380743, 31980649]; H4C14 (IntAct/BioGRID) [PMID 12577067, 19380743, 31980649]; H4C15 (IntAct/BioGRID) [PMID 12577067, 19380743, 31980649]; H4C16 (IntAct/BioGRID) [PMID 12577067, 19380743, 31980649]; H4C2 (IntAct/BioGRID) [PMID 12577067, 19380743, 31980649]; H4C3 (IntAct/BioGRID) [PMID 12577067, 19380743, 31980649]; H4C4 (IntAct/BioGRID) [PMID 12577067, 19380743, 31980649]; H4C5 (IntAct/BioGRID) [PMID 12577067, 19380743, 31980649]; H4C6 (IntAct/BioGRID) [PMID 12577067, 19380743, 31980649]; H4C8 (IntAct/BioGRID) [PMID 12577067, 19380743, 31980649]; H4C9 (IntAct/BioGRID) [PMID 12577067, 19380743, 31980649].
GRB2 interacts with HACD3 (IntAct) [PMID 21706016]; HADHB (IntAct) [PMID 12577067]; HCLS1 (BioGRID) [PMID 9670936]; HCN2 (IntAct) [PMID 17474147]; HDAC4 (BioGRID) [PMID 27684187]; HDGFL3 (IntAct/BioGRID) [PMID 21706016]; HELZ (IntAct/BioGRID) [PMID 20936779, 21988832]; HEXB (BioGRID) [PMID 26344197]; HGS (IntAct/BioGRID) [PMID 21706016]; HIBCH (IntAct) [PMID 17474147]; HIPK3 (IntAct/BioGRID) [PMID 20936779]; HMGN2 (IntAct) [PMID 17474147]; HMGN3 (IntAct) [PMID 17474147]; HMGN5 (BioGRID) [PMID 35831314]; HNRNPA1 (IntAct) [PMID 12577067]; HNRNPA2B1 (IntAct/BioGRID) [PMID 12577067, 24189400]; HNRNPC (BIND/IntAct/BioGRID/HPRD) [PMID 9516488, 30021884]; HNRNPD (BioGRID) [PMID 19380743]; HNRNPF (IntAct) [PMID 12577067]; HNRNPH1 (IntAct/BioGRID) [PMID 12577067, 26760575]; HNRNPH2 (IntAct) [PMID 12577067]; HNRNPK (IntAct/BioGRID) [PMID 12577067, 16518874, 19380743, 20936779, 21988832, 25416956 and 1 more]; HNRNPR (IntAct) [PMID 17474147]; HNRNPU (IntAct/BioGRID) [PMID 12577067, 19380743]; HOMEZ (IntAct/BioGRID) [PMID 25416956].
GRB2 interacts with HOXA3 (BioGRID) [PMID 19380743]; HOXC8 (IntAct) [PMID 17474147]; HOXD10 (BIND) [PMID 8887653, 15782189, 15782196]; HP (IntAct/BioGRID) [PMID 18230642, 18624398]; HRAS (BioGRID/HPRD) [PMID 11352655, 30442766]; HSD17B4 (BioGRID) [PMID 19380743]; HSP90AA1 (BioGRID) [PMID 19380743]; HSP90AB1 (IntAct/BioGRID) [PMID 12577067, 19380743, 35831314]; HSPA1A (BioGRID) [PMID 19380743, 31980649]; HSPA1B (BioGRID) [PMID 19380743, 31980649]; HSPA1L (IntAct/BioGRID) [PMID 12577067, 19380743]; HSPA5 (IntAct/BioGRID) [PMID 12577067, 19380743, 20936779, 31980649, 35831314]; HSPA6 (BioGRID) [PMID 35831314]; HSPA7 (BioGRID) [PMID 19380743, 31980649]; HSPA8 (IntAct/BioGRID) [PMID 12577067, 19380743, 31980649, 33957083]; HSPA9 (IntAct/BioGRID) [PMID 19380743, 31980649]; HSPB1 (IntAct/BioGRID) [PMID 12577067, 31980649]; HSPD1 (IntAct/BioGRID) [PMID 12577067, 19380743]; HSPG2 (IntAct/BioGRID) [PMID 19380743]; HTN3 (BioGRID) [PMID 16038803]; HTRA1 (IntAct) [PMID 12577067]; HTT (BIND/BioGRID/HPRD) [PMID 9079622]; HUNK (IntAct/BioGRID) [PMID 21706016]; HYOU1 (IntAct/BioGRID) [PMID 31980649]; ID4 (IntAct) [PMID 17474147].
GRB2 interacts with IFNA16 (IntAct) [PMID 8810330]; IGF1R (IntAct/BioGRID) [PMID 35384245]; IGF2BP1 (IntAct/BioGRID) [PMID 21706016]; IK (IntAct/BioGRID) [PMID 18230642, 18624398]; IKBKE (IntAct) [PMID 17353931]; IKZF3 (IntAct/BioGRID) [PMID 25416956, 27107012, 32296183]; IL2RB (BioGRID/HPRD) [PMID 10602027]; IL2RG (IntAct) [PMID 17474147]; IL3RA (IntAct/BioGRID) [PMID 7523859, 17474147]; IL5RA (IntAct) [PMID 17474147]; IL6ST (BioGRID) [PMID 7963520, 9013873]; ILF3 (IntAct) [PMID 12577067]; IMPDH2 (IntAct/BioGRID) [PMID 12577067, 19380743]; INCA1 (IntAct/BioGRID) [PMID 25416956, 31515488]; INPP5D (BioGRID/HPRD) [PMID 8723348, 9108392, 10748054, 10891441, 11453982, 12149229 and 2 more]; INPPL1 (IntAct/BioGRID) [PMID 19380743, 21706016]; INSR (IntAct/BioGRID) [PMID 7953556, 9083103, 35384245]; INSRR (IntAct/BioGRID) [PMID 35384245]; IPO7 (IntAct) [PMID 12577067]; IQGAP1 (IntAct/BioGRID) [PMID 12577067, 19380743]; IRF5 (IntAct/BioGRID) [PMID 21903422]; IRS1 (IntAct/DIP/BioGRID/HPRD) [PMID 7486683, 7488107, 7629070, 7862167, 8388384, 8491186 and 8 more]; IRS2 (IntAct/BioGRID/HPRD) [PMID 7559579, 10358772, 11305324, 11384880, 11788580, 16030287 and 3 more]; IRS4 (BIND/IntAct/BioGRID/HPRD) [PMID 9553137, 15870689, 21706016]; ISG20L2 (IntAct) [PMID 17474147].
GRB2 interacts with ITCH (BioGRID) [PMID 26344197, 28235806]; ITGA2B (BioGRID/HPRD) [PMID 8631894, 11964172]; ITGA4 (BioGRID) [PMID 22623428]; ITGA6 (HPRD) [PMID 7556090]; ITGB3BP (IntAct) [PMID 32814053]; ITGB4 (HPRD) [PMID 9171350]; ITIH4 (IntAct/BioGRID) [PMID 18230642, 18624398]; ITK (BioGRID/HPRD) [PMID 8985255, 10636929]; ITPR3 (IntAct) [PMID 12577067]; JADE2 (IntAct) [PMID 32814053]; JAK1 (DIP/BioGRID/HPRD) [PMID 8536716, 11527382]; JAK2 (IntAct/BioGRID/HPRD) [PMID 7500025, 8536716, 8950973, 17474147]; KCNB2 (IntAct) [PMID 17474147]; KCNH7 (IntAct) [PMID 17474147]; KCNK3 (IntAct) [PMID 36012204]; KCNN1 (IntAct) [PMID 17474147]; KCNQ1 (IntAct) [PMID 17474147]; KDR (IntAct/BioGRID/HPRD) [PMID 10319320, 16966330]; KHDRBS1 (BIND/IntAct/BioGRID/HPRD) [PMID 7537265, 8576157, 9045636, 9872323, 10467411, 11278465 and 5 more]; KHDRBS2 (HPRD) [PMID 10077576]; KHSRP (IntAct) [PMID 17474147]; KIAA0408 (IntAct/BioGRID) [PMID 32296183]; KIAA1549L (IntAct/BioGRID) [PMID 20936779]; KIF13A (IntAct) [PMID 17474147]; KIF26A (IntAct) [PMID 19914172].
GRB2 interacts with KIF3A (IntAct/BioGRID) [PMID 20936779]; KIRREL1 (IntAct/BioGRID/HPRD) [PMID 12424224, 21706016]; KIT (BIND/IntAct/DIP/BioGRID/HPRD) [PMID 7520444, 7523381, 7523859, 8647802, 8950973, 10022833 and 5 more]; KLF15 (IntAct) [PMID 32814053]; KMT2B (IntAct) [PMID 17474147]; KPNA2 (IntAct/BioGRID) [PMID 21988832]; KPRP (IntAct/BioGRID) [PMID 27107012]; KRAS (BioGRID) [PMID 30442766]; KRT1 (BioGRID) [PMID 19380743]; KRT10 (BioGRID) [PMID 19380743]; KRT14 (BioGRID) [PMID 19380743]; KRT15 (BioGRID) [PMID 19380743]; KRT16 (BioGRID) [PMID 19380743]; KRT17 (IntAct/BioGRID) [PMID 12577067, 19380743]; KRT18 (IntAct/BioGRID) [PMID 12577067]; KRT19 (BioGRID) [PMID 19380743]; KRT2 (IntAct/BioGRID) [PMID 19380743, 31980649]; KRT32 (BioGRID) [PMID 19380743]; KRT33A (IntAct) [PMID 19380743]; KRT33B (BioGRID) [PMID 19380743]; KRT34 (BioGRID) [PMID 19380743]; KRT35 (BioGRID) [PMID 19380743]; KRT36 (IntAct/BioGRID) [PMID 19380743]; KRT4 (BioGRID) [PMID 19380743]; KRT5 (BioGRID) [PMID 19380743].
GRB2 interacts with KRT6A (BioGRID) [PMID 19380743]; KRT7 (IntAct/BioGRID) [PMID 12577067]; KRT73 (BioGRID) [PMID 19380743]; KRT8 (IntAct/BioGRID) [PMID 12577067, 20936779]; KRT81 (BioGRID) [PMID 19380743]; KRT82 (BioGRID) [PMID 19380743]; KRT83 (BioGRID) [PMID 19380743]; KRT85 (BioGRID) [PMID 19380743]; KRT86 (BioGRID) [PMID 19380743]; KRT9 (BioGRID) [PMID 19380743]; KRTAP19-5 (IntAct) [PMID 32814053]; LAT (IntAct/DIP/BioGRID/HPRD) [PMID 7544353, 8063801, 9489702, 10469124, 10811803, 11368773 and 4 more]; LAT2 (BioGRID/HPRD) [PMID 12486104, 12514734, 19879355]; LAX1 (BioGRID/HPRD) [PMID 12359715]; LCK (IntAct) [PMID 23460737]; LCP2 (IntAct/BioGRID/HPRD) [PMID 7706237, 8695800, 8995445, 9565634, 9716598, 10204582 and 10 more]; LEPR (IntAct) [PMID 17474147]; LGALS3BP (BioGRID) [PMID 24189400]; LIMA1 (IntAct) [PMID 12577067]; LIME1 (BioGRID/HPRD) [PMID 16249387, 19879355]; LMNA (IntAct) [PMID 12577067]; LMO2 (IntAct/BioGRID) [PMID 25416956]; LMO7 (IntAct) [PMID 12577067]; LMX1A (IntAct/BioGRID) [PMID 25814554]; LNX1 (IntAct/BioGRID) [PMID 25416956, 29892012].